Set: cxcl9
Species: Homo sapiens
Database: Harmonizome dataset GeneRIF Biological Term Annotations
Description: chemokine (C-X-C motif) ligand 9. This antimicrobial gene encodes a protein thought to be involved in T cell trafficking. The encoded protein binds to C-X-C motif chemokine 3 and is a chemoattractant for lymphocytes but not for neutrophils. [provided by RefSeq, Sep 2014] (NCBI Entrez Gene Database, 4283)
Set type: biological term
Association: gene-biological term associations from literature-supported statements describing functions of genes
Measurement: association by literature curation

Genes (22):
CAMP, CCL17, CCL2, CCL22, CCL27, COMP, CRP, CXCL10, CXCL11, CXCL12, CXCL8, CXCL9, CXCR3, CXCR4, HADHAP1, IFNB1, IFNG, IL18, KRT19, PPARG, RBPJ, TNF
